alpha-D-xyloside xylohydrolase activity
Aspergillus nidulans FGSC A4, Gene Ontology annotations

Catalysis of the hydrolysis of terminal, non-reducing alpha-D-xylose residues with release of alpha-D-xylose.

Identifier: GO:0061634
Parent terms: is a hydrolase activity, hydrolyzing O-glycosyl compounds
Aspect: molecular function
Evidence codes: EXP inferred from experiment; IEA electronic annotation

Genes annotated directly (1):
- agdD: enables, EXP PMID:16844780; IEA
